Bile duct proliferation
Homo sapiens, Human Phenotype Ontology gene annotations

Proliferative changes of the bile ducts.

Identifier: HP:0001408
Synonyms: Proliferation of bile canaliculi
Parent terms: is a Abnormal biliary tract morphology

Genes with this phenotype in their diseases (24):
- ABCB11 (ATP binding cassette subfamily B member 11): progressive familial intrahepatic cholestasis type 3 (OMIM:602347, 1/2)
- ABCB4 (ATP binding cassette subfamily B member 4): progressive familial intrahepatic cholestasis type 3 (OMIM:602347, 1/2); gallbladder disease 1 (OMIM:600803, 3/3)
- ATP8B1 (ATPase phospholipid transporting 8B1): progressive familial intrahepatic cholestasis type 3 (OMIM:602347, 1/2)
- CC2D2A (coiled-coil and C2 domain containing 2A): Meckel syndrome 6 (OMIM:612284)
- CEP290 (centrosomal protein 290): Meckel syndrome 4 (OMIM:611134)
- CLDN1 (claudin 1): neonatal ichthyosis-sclerosing cholangitis syndrome (OMIM:607626, 2/3)
- CYP7B1 (cytochrome P450 family 7 subfamily B member 1): congenital bile acid synthesis defect 3 (OMIM:613812, 1/1); Congenital bile acid synthesis defect type 3 (ORPHA:79302, frequent)
- DCDC2 (doublecortin domain containing 2): isolated neonatal sclerosing cholangitis (OMIM:617394, 6/11); nephronophthisis 19 (OMIM:616217, 1/2)
- FARSB (phenylalanyl-tRNA synthetase subunit beta): Rajab interstitial lung disease with brain calcifications 1 (OMIM:613658, 1/1)
- HSD17B4 (hydroxysteroid 17-beta dehydrogenase 4): d-bifunctional protein deficiency (OMIM:261515, 2/23)
- IFT56 (intraflagellar transport 56): biliary, renal, neurologic, and skeletal syndrome (OMIM:619534, 1/6)
- KIF12 (kinesin family member 12): cholestasis, progressive familial intrahepatic, 8 (OMIM:619662, 4/5)
- MED12 (mediator complex subunit 12): cholestasis-pigmentary retinopathy-cleft palate syndrome (OMIM:301068, 1/4)
- MICOS13 (mitochondrial contact site and cristae organizing system subunit 13): combined oxidative phosphorylation deficiency 37 (OMIM:618329, 2/2)
- MKS1 (MKS transition zone complex subunit 1): Meckel syndrome, type 1 (OMIM:249000)
- NPHP3 (nephrocystin 3): Meckel syndrome 7 (OMIM:267010); Renal-Hepatic-Pancreatic Dysplasia 1 (OMIM:208540)
- PHKG2 (phosphorylase kinase catalytic subunit gamma 2): glycogen storage disease IXc (OMIM:613027, 1/3)
- POLG (DNA polymerase gamma, catalytic subunit): mitochondrial DNA depletion syndrome 4a (OMIM:203700, 2/3)
- PSKH1 (protein serine kinase H1): cholestasis, progressive familial intrahepatic, 13 (OMIM:620962, 1/1)
- RPGRIP1L (RPGRIP1 like): Meckel syndrome, type 5 (OMIM:611561, 3/3)
- SLC37A4 (solute carrier family 37 member 4): congenital disorder of glycosylation, type IIw (OMIM:619525, 1/1)
- TMEM216 (transmembrane protein 216): Meckel syndrome 2 (OMIM:603194, 6/7)
- TMEM67 (transmembrane protein 67): Joubert syndrome 6 (OMIM:610688, 2/5); Meckel syndrome, type 3 (OMIM:607361)
- WDR35 (WD repeat domain 35): cranioectodermal dysplasia 2 (OMIM:613610)
